GO term: phospholipase binding
Species: Caenorhabditis elegans
Database: Gene Ontology annotations
Description: Binding to a phospholipase.
Identifier: GO:0043274
Parent terms: is a enzyme binding
Aspect: molecular function
Evidence codes: IPI physical interaction

Genes annotated directly (1):
- let-60 (Ras protein let-60): enables, IPI with plc-1 PMID:9497345
